# Usher syndrome type 1D

Organism: Homo sapiens
Source: Rat Genome Database disease ontology annotations
Evidence codes: EXP inferred from experiment; IAGP association of genotype and phenotype; ISO sequence orthology; ISS sequence or structural similarity

An Usher syndrome type 1 that has material basis in homozygous or compound heterozygous mutation in the CDH23 gene on chromosome 10q22.

Genes annotated directly (2):
- CDH23 (cadherin related 23): EXP from CTD; IAGP from ClinVar; IAGP from OMIM; 23 more
- PCDH15 (protocadherin related 15): EXP from CTD; IAGP from ClinVar; IAGP from OMIM; 7 more

Identifier: DOID:0110831
Synonyms: USH1D; Usher syndrome, type ID
Parent terms: is a digenic disease; is a Usher syndrome type 1
Child terms with annotated genes: Usher Syndrome, Type ID/F (1)
